Organism: Homo sapiens
Source: Harmonizome dataset DrugBank Drug Targets
Set type: drug
Association: protein-drug associations by manual literature curation
Measurement: association by literature curation

Genes (8):
BCAT1, BCAT2, LARS1, LARS2, LCMT1, LCMT2, SLC16A10, SLC16A2

Gene list: L-Leucine
The L-enantiomer of leucine. (Chemical Entities of Biological Interest Ontology, CHEBI_15603)
Link: http://www.drugbank.ca/drugs/DB00149
